Organism: Drosophila melanogaster
Source: Gene Ontology annotations
Aspect: molecular function
Evidence codes: IEA electronic annotation

Genes annotated directly (2):
- Loxl2 (Lysyl oxidase-like 2): enables, IEA
- Loxl1 (Lysyl oxidase-like 1): enables, IEA

Further genes annotated to more specific terms (6):
CG31473, Daao1, Daao2, sgll, shps, CG15343

GO term: oxidoreductase activity, acting on the CH-NH2 group of donors, oxygen as acceptor
Catalysis of an oxidation-reduction (redox) reaction in which a CH-NH2 group acts as a hydrogen or electron donor and reduces an oxygen molecule.
Identifier: GO:0016641
Parent terms: is a oxidoreductase activity, acting on the CH-NH2 group of donors
Child terms with annotated genes: protein-lysine 6-oxidase activity (2); pyridoxamine phosphate oxidase activity (3); monoamine oxidase activity (3)
